DAPK2
Homo sapiens, Harmonizome dataset Pathway Commons Protein-Protein Interactions

death-associated protein kinase 2. This gene encodes a protein that belongs to the serine/threonine protein kinase family. This protein contains a N-terminal protein kinase domain followed by a conserved calmodulin-binding domain with significant similarity to that of death-associated protein kinase 1 (DAPK1), a positive regulator of programmed cell death. Overexpression of this gene was shown to induce cell apoptosis. It uses multiple polyadenylation sites. [provided by RefSeq, Jul 2008] (NCBI Entrez Gene Database, 23604)

Link: http://www.ncbi.nlm.nih.gov/gene/23604
Set type: interacting protein
Association: protein-protein associations from low-throughput or high-throughput protein-protein interaction data
Measurement: association by data aggregation

Genes (4):
- TGFBR1 (transforming growth factor beta receptor 1)
- CAMK2A (calcium/calmodulin dependent protein kinase II alpha)
- APP (amyloid beta precursor protein)
- MLC1 (modulator of VRAC current 1)
